# Tuberculosis, Central Nervous System

Organism: Homo sapiens
Source: Enrichr library DisGeNET
Set type: genes associated with a disease
Resource: https://www.disgenet.org

Genes (9):
TNF, TIMP1, SYT1, GORASP1, WNK1, RELA, MMP2, MMP9, TIMP2
